Organism: Mus musculus
Source: miEAA, miRWalk GO mature

microRNAs (7):
mmu-miR-1a-3p, mmu-miR-223-3p, mmu-miR-24-3p, mmu-miR-26a-5p, mmu-miR-301b-3p, mmu-miR-30e-5p, mmu-miR-340-5p

microRNA set: GO0030239 myofibril assembly
